Organism: Danio rerio
Source: FishEnrichr library GO Molecular Function 2018
Set type: genes annotated to a Gene Ontology molecular function

Genes (10):
aldh5a1 nudt6 sirt5 qdpra qdprb.4 nnt uxs1 nnt2 qdprb.1 qdprb.2

Set: NAD binding (GO:0051287)
